Dementia in Parkinson's disease
Homo sapiens, DisGeNET, all sources

UMLS: C0349081
Class: Disease or Syndrome

Score below 0.1, mostly text-mined (9):
APOE, SNCA, MAPT, APP, PITX3, PRNP, PSEN1, SORL1, NDUFS7
